Organism: Mus musculus
Source: SMPDB, Enrichment Map gene sets
Note: members projected from human orthologs

Genes (8):
- Itpr1 (inositol 1,4,5-trisphosphate receptor 1)
- Hrh1 (histamine receptor H1)
- Prkcb (protein kinase C, beta)
- Gnb1 (guanine nucleotide binding protein (G protein), beta 1)
- Plcb1 (phospholipase C, beta 1)
- Gng2 (guanine nucleotide binding protein (G protein), gamma 2)
- Nfkb1 (nuclear factor of kappa light polypeptide gene enhancer in B cells 1, p105)
- Gnaq (guanine nucleotide binding protein, alpha q polypeptide)

Pathway: Antazoline H1-Antihistamine Action
Identifier: SMP0057584
